GO term: hepoxilin biosynthetic process
Species: Bos taurus
Database: Gene Ontology annotations
Description: The chemical reactions and pathways resulting in the formation of hepoxilins, a class of bioactive icosanoids with roles in the regulation of cell physiology.
Identifier: GO:0051122
Synonyms: hepoxilin anabolism; hepoxilin biosynthesis; hepoxilin formation; hepoxilin synthesis
Parent terms: is a long-chain fatty acid biosynthetic process
Aspect: biological process
Evidence codes: IBA biological aspect of ancestor; IEA electronic annotation; ISS sequence or structural similarity

Genes annotated directly (6):
- ALOX12B (arachidonate 12-lipoxygenase, 12R type): involved in, IBA
- ALOX15B (arachidonate 15-lipoxygenase type B): involved in, IBA
- ALOXE3 (arachidonate lipoxygenase 3): involved in, IBA; IEA
- LOC281806 (glutathione S-transferase pi 1): involved in, ISS
- LOC327709 (glutathione S-transferase M1): involved in, ISS
- LOC783879 (glutathione S-transferase mu 1): involved in, IEA
